Organism: Homo sapiens
Source: Enrichr library DSigDB
Set type: genes related to a drug: targets, kinase assay hits, perturbation signatures and literature links
Resource: http://tanlab.ucdenver.edu/DSigDB/DSigDBv1.0/

Genes (62):
- HSPE1 (heat shock protein family E (Hsp10) member 1)
- PLK4 (polo like kinase 4)
- FLT4 (fms related receptor tyrosine kinase 4)
- SNCA (synuclein alpha)
- ALPL (alkaline phosphatase, biomineralization associated)
- SULT1A2 (sulfotransferase family 1A member 2)
- DNAJB11 (DnaJ heat shock protein family (Hsp40) member B11)
- DPYSL4 (dihydropyrimidinase like 4)
- COMT (catechol-O-methyltransferase)
- SULT1A1 (sulfotransferase family 1A member 1)
- ELMO2 (engulfment and cell motility 2)
- MFN1 (mitofusin 1)
- KIF20B (kinesin family member 20B)
- IL21R (interleukin 21 receptor)
- HSP90AA1 (heat shock protein 90 alpha family class A member 1)
- HSP90B1 (heat shock protein 90 beta family member 1)
- KIF2C (kinesin family member 2C)
- GAA (alpha glucosidase)
- PRDX5 (peroxiredoxin 5)
- PTX3 (pentraxin 3)
- KDM4E (lysine demethylase 4E)
- EHMT2 (euchromatic histone lysine methyltransferase 2)
- STK32A (serine/threonine kinase 32A)
- FLRT2 (fibronectin leucine rich transmembrane protein 2)
- CDK2 (cyclin dependent kinase 2)
- PLK1 (polo like kinase 1)
- CXCL2 (C-X-C motif chemokine ligand 2)
- CTF1 (cardiotrophin 1)
- MCL1 (MCL1 apoptosis regulator, BCL2 family member)
- MRRF (mitochondrial ribosome recycling factor)
- TP53 (tumor protein p53)
- TYR (tyrosinase)
- GFER (growth factor, augmenter of liver regeneration)
- ERF (ETS2 repressor factor)
- NDP (norrin cystine knot growth factor NDP)
- MRPL45 (mitochondrial ribosomal protein L45)
- UGT1A3 (UDP glucuronosyltransferase family 1 member A3)
- CDC20 (cell division cycle 20)
- CASP3 (caspase 3)
- SULT1A3 (sulfotransferase family 1A member 3)
- UBE2C (ubiquitin conjugating enzyme E2 C)
- NOS3 (nitric oxide synthase 3)
- GLS (glutaminase)
- DAP (death associated protein)
- MPI (mannose phosphate isomerase)
- KIF15 (kinesin family member 15)
- UGT1A8 (UDP glucuronosyltransferase family 1 member A8)
- HSD17B10 (hydroxysteroid 17-beta dehydrogenase 10)
- MAP2K5 (mitogen-activated protein kinase kinase 5)
- CXCL8 (C-X-C motif chemokine ligand 8)
- GSR (glutathione-disulfide reductase)
- ESR2 (estrogen receptor 2)
- PTGS2 (prostaglandin-endoperoxide synthase 2)
- SFXN4 (sideroflexin 4)
- MPO (myeloperoxidase)
- ATP6V0D2 (ATPase H+ transporting V0 subunit d2)
- SULT1C2 (sulfotransferase family 1C member 2)
- UGT1A10 (UDP glucuronosyltransferase family 1 member A10)
- UGT1A7 (UDP glucuronosyltransferase family 1 member A7)
- ALOX15 (arachidonate 15-lipoxygenase)
- GAPDH (glyceraldehyde-3-phosphate dehydrogenase)
- PDCD10 (programmed cell death 10)

Gene set: caffeic acid CTD 00001850
